# YEATS4

Organism: Homo sapiens
Source: miEAA, miRTarBase mature

microRNAs (9):
- hsa-miR-200b-3p
- hsa-miR-6811-3p
- hsa-miR-374a-5p
- hsa-miR-429
- hsa-miR-214-5p
- hsa-miR-374b-5p
- hsa-miR-200c-3p
- hsa-miR-6514-3p
- hsa-miR-8084
